TG(22:1(13Z)/18:0/20:3n6)
Homo sapiens, Harmonizome dataset HMDB Metabolites of Enzymes

Link: http://www.hmdb.ca/metabolites/HMDB51464
Set type: metabolite
Association: protein-metabolite associations by manual literature curation
Measurement: association by literature curation

Genes (34):
- LPL (lipoprotein lipase)
- APOA1 (apolipoprotein A1)
- PNLIPRP2 (pancreatic lipase related protein 2 (gene/pseudogene))
- LIPE (lipase E, hormone sensitive type)
- MGLL (monoglyceride lipase)
- DGAT2 (diacylglycerol O-acyltransferase 2)
- MOGAT1 (monoacylglycerol O-acyltransferase 1)
- APOA4 (apolipoprotein A4)
- PLB1 (phospholipase B1)
- PNLIP (pancreatic lipase)
- APOE (apolipoprotein E)
- MTTP (microsomal triglyceride transfer protein)
- CPT1A (carnitine palmitoyltransferase 1A)
- CPT1B (carnitine palmitoyltransferase 1B)
- MOGAT3 (monoacylglycerol O-acyltransferase 3)
- LIPC (lipase C, hepatic type)
- PNPLA4 (patatin like domain 4, phospholipase and triacylglycerol lipase)
- SLC27A1 (solute carrier family 27 member 1)
- LIPA (lipase A, lysosomal acid type)
- CES1 (carboxylesterase 1)
- CD36 (CD36 molecule (CD36 blood group))
- CETP (cholesteryl ester transfer protein)
- P4HB (prolyl 4-hydroxylase subunit beta)
- LIPG (lipase G, endothelial type)
- APOC3 (apolipoprotein C3)
- MOGAT2 (monoacylglycerol O-acyltransferase 2)
- LIPF (lipase F, gastric type)
- PNLIPRP1 (pancreatic lipase related protein 1)
- APOB (apolipoprotein B)
- PNPLA3 (patatin like domain 3, 1-acylglycerol-3-phosphate O-acyltransferase)
- APOA5 (apolipoprotein A5)
- DGAT1 (diacylglycerol O-acyltransferase 1)
- CPT2 (carnitine palmitoyltransferase 2)
- CEL (carboxyl ester lipase)
